Organism: Homo sapiens
Source: Alliance of Genome Resources disease annotations
Evidence codes: IAGP association of genotype and phenotype; IDA direct assay; IEA electronic annotation; IEP expression pattern; IMP mutant phenotype

Associated genes (91):
- NPHS2 (NPHS2 stomatin family member, podocin): implicated via orthology, IEA based on Nphs2 (Rno), nphs2 (Dre)
- NPPB (natriuretic peptide B): implicated via orthology, IEA based on Nppb (Rno)
- COL4A5 (collagen type IV alpha 5 chain): implicated via orthology, IEA based on Col4a5 (Rno)
- EPO (erythropoietin): marker, IEP PMID:16921186
- LIPC (lipase C, hepatic type): marker, IEP PMID:8666151
- SNRPD1 (small nuclear ribonucleoprotein D1 polypeptide): implicated via orthology, IEA based on Snrpd1 (Rno) | implicated, IDA PMID:16418806
- HPS1 (HPS1 biogenesis of lysosomal organelles complex 3 subunit 1): implicated via orthology, IEA based on hps1 (Dre)
- CSF1 (colony stimulating factor 1): implicated via orthology, IEA based on Csf1 (Rno)
- ALB (albumin): marker via orthology, IEA based on Alb (Rno) | marker, IEP PMID:8677191; IEP PMID:19414946
- PLA2G7 (phospholipase A2 group VII): implicated, IAGP PMID:10430976
- CRP (C-reactive protein): marker, IEP PMID:20016210; IEP PMID:20710104
- VEGFA (vascular endothelial growth factor A): implicated via orthology, IEA based on vegfaa (Dre)
- HPS5 (HPS5 biogenesis of lysosomal organelles complex 2 subunit 2): implicated via orthology, IEA based on hps5 (Dre)
- IL6 (interleukin 6): marker, IEP PMID:19377212
- HAVCR1 (hepatitis A virus cellular receptor 1): marker via orthology, IEA based on Havcr1 (Rno) | marker, IEP PMID:21630304
- SERPINF1 (serpin family F member 1): implicated, IMP PMID:16731830
- MGAT5 (alpha-1,6-mannosylglycoprotein 6-beta-N-acetylglucosaminyltransferase): implicated via orthology, IEA based on Mgat5 (Rno)
- PTH (parathyroid hormone): marker, IEP PMID:23066118
- CCL4 (C-C motif chemokine ligand 4): marker, IEP PMID:21113841
- RAG1 (recombination activating 1): implicated via orthology, IEA based on Rag1 (Rno)
- DRD1 (dopamine receptor D1): implicated, IAGP PMID:17353515
- CTSL (cathepsin L): implicated via orthology, IEA based on Ctsl (Rno)
- AGTR1 (angiotensin II receptor type 1): implicated via orthology, IEA based on Agtr1a (Rno)
- AGER (advanced glycosylation end-product specific receptor): marker, IEP PMID:21607631 | implicated, IAGP PMID:12606536 | implicated via orthology, IEA based on Ager (Rno)
- ANKS6 (ankyrin repeat and sterile alpha motif domain containing 6): implicated via orthology, IEA based on Anks6 (Rno)
- ACE (angiotensin I converting enzyme): implicated, IAGP PMID:10193250 | implicated via orthology, IEA based on Ace (Rno) | marker, IEP PMID:1336356
- SORCS1 (sortilin related VPS10 domain containing receptor 1): implicated via orthology, IEA based on Sorcs1 (Rno)
- OSGEP (O-sialoglycoprotein endopeptidase): implicated via orthology, IEA based on KAE1 (Sce)
- RETN (resistin): marker, IEP PMID:20203628
- NR4A1 (nuclear receptor subfamily 4 group A member 1): implicated via orthology, IEA based on Nr4a1 (Rno)
- B2M (beta-2-microglobulin): marker, IEP PMID:17634209; IEP PMID:18469311
- EPB41L5 (erythrocyte membrane protein band 4.1 like 5): implicated via orthology, IEA based on epb41l5 (Dre)
- CTSV (cathepsin V): implicated via orthology, IEA based on Ctsl (Rno)
- ZEB2 (zinc finger E-box binding homeobox 2): marker via orthology, IEA based on Zeb2 (Rno)
- SH2B3 (SH2B adaptor protein 3): implicated via orthology, IEA based on Sh2b3 (Rno)
- SHC1 (SHC adaptor protein 1): implicated via orthology, IEA based on Shc1 (Rno)
- IFNB1 (interferon beta 1): implicated via orthology, IEA based on Ifnb1 (Rno)
- PPARGC1A (PPARG coactivator 1 alpha): implicated, IAGP PMID:22684233
- GGT1 (gamma-glutamyltransferase 1): marker, IEP PMID:15890893
- CTSB (cathepsin B): implicated via orthology, IEA based on Ctsb (Rno)
- SERPINE1 (serpin family E member 1): marker, IEP PMID:9201602
- CYP11B1 (cytochrome P450 family 11 subfamily B member 1): implicated via orthology, IEA based on Cyp11b2 (Rno)
- SPP1 (secreted phosphoprotein 1): marker via orthology, IEA based on Spp1 (Rno)
- ICAM1 (intercellular adhesion molecule 1): marker via orthology, IEA based on Icam1 (Rno)
- CLU (clusterin): marker via orthology, IEA based on Clu (Rno)
- VTN (vitronectin): implicated via orthology, IEA based on Vtn (Rno)
- RAB38 (RAB38, member RAS oncogene family): implicated via orthology, IEA based on Rab38 (Rno)
- MMP9 (matrix metallopeptidase 9): marker, IEP PMID:9774113
- MMP2 (matrix metallopeptidase 2): implicated via orthology, IEA based on Mmp2 (Rno)
- NPHS1 (NPHS1 adhesion molecule, nephrin): implicated via orthology, IEA based on nphs1 (Dre)
- PON1 (paraoxonase 1): implicated, IAGP PMID:16949520 | marker, IEP PMID:9591753
- CXCL10 (C-X-C motif chemokine ligand 10): implicated via orthology, IEA based on Cxcl10 (Rno)
- HIF1A (hypoxia inducible factor 1 subunit alpha): marker via orthology, IEA based on Hif1a (Rno)
- MYH9 (myosin heavy chain 9): implicated, IAGP PMID:20200500; IAGP PMID:21910715; IAGP PMID:19153477
- PDPN (podoplanin): marker via orthology, IEA based on Pdpn (Rno)
- TMEM63C (transmembrane protein 63C): marker via orthology, IEA based on Tmem63c (Rno)
- TRPC6 (transient receptor potential cation channel subfamily C member 6): marker via orthology, IEA based on Trpc6 (Rno)
- TMEM163 (transmembrane protein 163): implicated via orthology, IEA based on Tmem163 (Rno)
- NCKAP5 (NCK associated protein 5): implicated via orthology, IEA based on Nckap5 (Rno)
- CFH (complement factor H): marker via orthology, IEA based on Cfh (Rno)
- C6 (complement C6): implicated via orthology, IEA based on C6 (Rno)
- EDN1 (endothelin 1): marker via orthology, IEA based on Edn1 (Rno)
- ADD3 (adducin 3): implicated via orthology, IEA based on Add3 (Rno)
- LEPR (leptin receptor): implicated via orthology, IEA based on Lepr (Rno)
- CASR (calcium sensing receptor): implicated via orthology, IEA based on Casr (Rno)
- TLR9 (toll like receptor 9): implicated, IAGP PMID:22787315
- CUBN (cubilin): implicated, IAGP
- PKHD1 (PKHD1 ciliary IPT domain containing fibrocystin/polyductin): implicated via orthology, IEA based on Pkhd1 (Rno)
- VCAM1 (vascular cell adhesion molecule 1): marker, IEP PMID:18299691
- NCF2 (neutrophil cytosolic factor 2): implicated via orthology, IEA based on Ncf2 (Rno)
- LAMB2 (laminin subunit beta 2): implicated via orthology, IEA based on Lamb2 (Rno)
- IGF1 (insulin like growth factor 1): implicated, IAGP PMID:16645019
- F7 (coagulation factor VII): marker, IEP PMID:509177; IEP PMID:8458188; IEP PMID:9187410
- CIITA (class II major histocompatibility complex transactivator): implicated, IAGP PMID:17183695
- OPTN (optineurin): marker via orthology, IEA based on Optn (Rno)
- SDC1 (syndecan 1): marker via orthology, IEA based on Sdc1 (Rno)
- LRP2 (LDL receptor related protein 2): implicated via orthology, IEA based on Lrp2 (Rno)
- AKR1B1 (aldo-keto reductase family 1 member B): implicated, IMP PMID:12166624
- HR (HR lysine demethylase and nuclear receptor corepressor): implicated via orthology, IEA based on Hr (Rno)
- IL1RN (interleukin 1 receptor antagonist): implicated, IAGP PMID:12138282
- ADM (adrenomedullin): marker, IEP PMID:19424162
- CST3 (cystatin C): marker, IEP PMID:19596469
- SLC9A1 (solute carrier family 9 member A1): implicated via orthology, IEA based on Slc9a1 (Rno)
- TGFB1 (transforming growth factor beta 1): implicated via orthology, IEA based on Tgfb1 (Rno)
- ALOX12 (arachidonate 12-lipoxygenase, 12S type): implicated, IAGP PMID:18640486
- TMEM67 (transmembrane protein 67): implicated via orthology, IEA based on Tmem67 (Rno)
- MTHFR (methylenetetrahydrofolate reductase): implicated, IAGP PMID:22554825
- CD55 (CD55 molecule (Cromer blood group)): implicated via orthology, IEA based on Cd55 (Rno)
- TRPC3 (transient receptor potential cation channel subfamily C member 3): marker via orthology, IEA based on Trpc3 (Rno)
- NPNT (nephronectin): implicated via orthology, IEA based on npnta (Dre)
- SERPINA1 (serpin family A member 1): marker via orthology, IEA based on Serpina1 (Rno)

Shown not to apply (1):
- F7 : not marker, IEP PMID:8250495

Further genes annotated to more specific terms (132):
A2M, ACAT1, ACMSD, ACTR2, AGT, ALOX5, ANGPT1, ANGPT2, ANXA5, APOA1, APOB, APOC2, APOC3, APOE, ARHGDIA, AVIL, BAIAP2, BGLAP, C3, C5, CAT, CCL1, CCL11, CCL7, CD2AP,
CD36, CD59, CDKN1A, CFI, CFL1, COQ2, COQ6, COQ8A, COQ8B, CPB2, CTNS, CTTN, CX3CL1, CX3CR1, CXCR4, CYP11A1, CYP27B1, DAAM2, DDC, DDIT3, DGAT1, DGKE, ECE1, EDNRA, EMP2,
F2, FAS, FAT1, GAPVD1, GATA3, GON7, GP1BA, GPAM, GPX1, GPX3, GPX4, HLA-DQA1, HLA-DQB1, IGFALS, IL13, IL17A, IL1B, IL4, IL5, ITSN2, KANK2, KAT2A, KAT2B, KCNJ1, KIRREL1,
KIRREL2, KIRREL3, LAGE3, LAMA5, LGALS1, MAGI2, MPV17, NES, NFKBIA, NOS1, NOS1AP, NPPA, NR3C1, NUP107, NUP133, NUP160, NUP205, NUP85, NUP93, PAK2, PIGA, PIGT, PLCE1, PODXL, PTGS2,
PTPRO, PTPRU, REN, SCNN1A, SCNN1B, SCNN1G, SERPINC1, SGPL1, SH3KBP1, SMAD1, SMARCAL1, SOAT2, SOD2, SREBF2, STAR, STAT6, TBC1D8, TBC1D8B, TBC1D9, TBC1D9B, TFPI, TNFRSF11B, TNS2, TP53RK, TPRKB,
VIM, VLDLR, WDR4, WDR73, WT1, XDH, YRDC

Disease: proteinuria
A kidney disease that is characterized by the presence of excess proteins in the urine.
Identifier: DOID:576
Synonyms: proteinurias
Parent terms: is a kidney disease; is a Urination Disorders; is a Urological Manifestations
Child terms with annotated genes: Donnai-Barrow syndrome (1); nephrosis (146); hemoglobinuria (7)
